AAR2 (Homo sapiens): relations recorded in curated interaction databases

AAR2 interacts with AARS1 (BioGRID) [PMID 28515276]; ABCF1 (BioGRID) [PMID 28515276]; ABHD14B (BioGRID) [PMID 28515276]; ACACA (BioGRID) [PMID 28515276]; ACADSB (BioGRID) [PMID 28561026]; ACLY (BioGRID) [PMID 28515276]; ACP1 (BioGRID) [PMID 28515276]; ACTA1 (BioGRID) [PMID 28515276]; ACTB (BioGRID) [PMID 28515276]; ACTBL2 (BioGRID) [PMID 28515276]; ACTG1 (BioGRID) [PMID 28515276]; ADI1 (BioGRID) [PMID 28515276]; AHCY (BioGRID) [PMID 28515276]; AHNAK (BioGRID) [PMID 28515276]; AIFM1 (BioGRID) [PMID 28515276]; AIMP1 (BioGRID) [PMID 28515276]; AIMP2 (BioGRID) [PMID 28515276]; ALDOA (BioGRID) [PMID 28515276]; ANLN (BioGRID) [PMID 31586073]; ANP32A (BioGRID) [PMID 28515276]; ANXA1 (BioGRID) [PMID 28515276]; ANXA2 (BioGRID) [PMID 28515276]; ANXA5 (BioGRID) [PMID 28515276]; APRT (BioGRID) [PMID 28561026]; AQR (BioGRID) [PMID 33961781].
AAR2 interacts with ARF1 (BioGRID) [PMID 28515276]; ARF4 (BioGRID) [PMID 28515276]; ARF6 (IntAct) [PMID 17353931]; ARL1 (BioGRID) [PMID 28515276]; ARMCX3 (BioGRID) [PMID 28515276]; ARPC3 (BioGRID) [PMID 28515276]; ASS1 (BioGRID) [PMID 28515276]; ASXL1 (BioGRID) [PMID 32683582]; ATF1 (BioGRID) [PMID 28515276]; ATP1A1 (BioGRID) [PMID 28515276]; ATP2A2 (BioGRID) [PMID 28515276]; ATP5F1A (BioGRID) [PMID 28515276]; ATP5F1B (BioGRID) [PMID 28515276]; ATP5PD (BioGRID) [PMID 28515276]; ATP5PO (BioGRID) [PMID 28515276]; B2M (IntAct) [PMID 28169297]; BAG2 (BioGRID) [PMID 28515276]; BAG3 (BioGRID) [PMID 28515276]; BAG6 (BioGRID) [PMID 28515276]; BASP1 (BioGRID) [PMID 28515276]; BCAR1 (BioGRID) [PMID 33001583]; BCAS2 (BioGRID) [PMID 33961781]; BOLA2 (BioGRID) [PMID 28515276]; BOLA2B (BioGRID) [PMID 28515276]; BUB3 (BioGRID) [PMID 28515276].
AAR2 interacts with BZW1 (BioGRID) [PMID 28515276]; C1QBP (BioGRID) [PMID 28515276]; C9orf78 (BioGRID) [PMID 28515276, 35241646, 35271311]; CACYBP (BioGRID) [PMID 28515276]; CAD (BioGRID) [PMID 28515276]; CALM1 (BioGRID) [PMID 28515276]; CALM2 (BioGRID) [PMID 28515276]; CALM3 (BioGRID) [PMID 28515276]; CANX (BioGRID) [PMID 28515276]; CAPNS1 (BioGRID) [PMID 28515276]; CAPRIN1 (BioGRID) [PMID 28515276]; CAPZA1 (BioGRID) [PMID 28515276]; CAPZA2 (BioGRID) [PMID 28515276]; CAPZB (BioGRID) [PMID 28515276]; CARMIL1 (BioGRID) [PMID 28515276]; CARS1 (BioGRID) [PMID 28515276]; CBR1 (BioGRID) [PMID 28515276]; CBS (BioGRID) [PMID 28515276]; CBX3 (BioGRID) [PMID 28515276]; CCDC12 (BioGRID) [PMID 33961781]; CCNF (BioGRID) [PMID 36114006]; CCT2 (BioGRID) [PMID 28515276]; CCT3 (BioGRID) [PMID 28515276]; CCT4 (BioGRID) [PMID 28515276]; CCT5 (BioGRID) [PMID 28515276].
AAR2 interacts with CCT6A (BioGRID) [PMID 28515276]; CCT7 (BioGRID) [PMID 28515276]; CCT8 (BioGRID) [PMID 28515276]; CD2BP2 (BioGRID) [PMID 28561026, 35271311]; CDA (BioGRID) [PMID 28515276]; CDC45 (BioGRID) [PMID 28561026]; CDC5L (BioGRID) [PMID 28515276]; CDK1 (BioGRID) [PMID 28515276, 28561026]; CENPJ (IntAct/BioGRID) [PMID 26638075]; CFL1 (BioGRID) [PMID 28515276]; CFTR (IntAct) [PMID 26618866]; CHCHD3 (BioGRID) [PMID 28515276]; CHP1 (BioGRID) [PMID 28515276]; CIT (BioGRID) [PMID 31586073]; CLEC16A (BioGRID) [PMID 36538041]; CLTC (BioGRID) [PMID 28515276]; CLUH (BioGRID) [PMID 28515276]; CMBL (BioGRID) [PMID 28515276]; CNN2 (BioGRID) [PMID 28515276]; COASY (BioGRID) [PMID 28515276]; COPA (BioGRID) [PMID 28515276]; COX4I1 (BioGRID) [PMID 28515276]; CPS1 (BioGRID) [PMID 28515276]; CRKL (BioGRID) [PMID 28515276]; CRNKL1 (BioGRID) [PMID 33961781].
AAR2 interacts with CSE1L (BioGRID) [PMID 28515276]; CSNK2B (BioGRID) [PMID 28515276]; CSRP2 (BioGRID) [PMID 28515276]; CSTB (BioGRID) [PMID 28515276]; CTH (BioGRID) [PMID 28515276]; CTPS1 (BioGRID) [PMID 28515276]; CTSZ (BioGRID) [PMID 28515276]; CTTN (BioGRID) [PMID 28515276]; CUL3 (IntAct/BioGRID) [PMID 21145461, 35563538]; DARS1 (BioGRID) [PMID 28515276]; DCD (BioGRID) [PMID 28515276]; DDB1 (BioGRID) [PMID 28515276]; DDX17 (BioGRID) [PMID 28515276]; DDX23 (IntAct/BioGRID) [PMID 26186194, 28514442, 28515276, 28561026, 33961781]; DDX3X (BioGRID) [PMID 28515276]; DDX46 (BioGRID) [PMID 28515276]; DDX5 (BioGRID) [PMID 28515276]; DHCR24 (BioGRID) [PMID 28515276]; DHX15 (BioGRID) [PMID 28515276]; DHX38 (BioGRID) [PMID 28515276, 28561026]; DHX9 (BioGRID) [PMID 28515276]; DNAJA1 (BioGRID) [PMID 28515276]; DNAJA2 (BioGRID) [PMID 28515276]; DNAJC10 (BioGRID) [PMID 28515276]; DNAJC17 (BioGRID) [PMID 33957083].
AAR2 interacts with DNPEP (BioGRID) [PMID 28515276]; DPM1 (BioGRID) [PMID 28515276]; DSP (BioGRID) [PMID 28515276]; DSTN (BioGRID) [PMID 28515276]; DUSP23 (BioGRID) [PMID 28515276]; DUSP7 (BioGRID) [PMID 28675297]; DUT (BioGRID) [PMID 28515276]; DYNC1H1 (BioGRID) [PMID 28515276]; DYNLL1 (BioGRID) [PMID 28515276]; EAPP (IntAct/BioGRID/HPRD) [PMID 16189514, 26186194, 26344197, 28514442, 28515276, 28561026 and 1 more]; ECD (IntAct/BioGRID) [PMID 26186194, 28514442, 28515276, 28561026, 33961781]; ECT2 (BioGRID) [PMID 31586073]; EEF1B2 (BioGRID) [PMID 28515276]; EEF1D (BioGRID) [PMID 28515276]; EEF1E1 (BioGRID) [PMID 28515276]; EEF1G (BioGRID) [PMID 28515276]; EEF2 (BioGRID) [PMID 28515276]; EFTUD2 (IntAct/BioGRID) [PMID 26186194, 28514442, 28515276, 28561026, 33961781, 35271311]; EGFR (BioGRID) [PMID 28515276]; EGLN3 (BioGRID) [PMID 26972000]; EIF2S1 (BioGRID) [PMID 28515276]; EIF2S3 (BioGRID) [PMID 28515276]; EIF3A (BioGRID) [PMID 28515276]; EIF3B (BioGRID) [PMID 28515276]; EIF3E (BioGRID) [PMID 28515276].
AAR2 interacts with EIF3F (BioGRID) [PMID 28515276]; EIF4A1 (BioGRID) [PMID 28515276]; EIF4A3 (BioGRID) [PMID 28515276]; EIF4E2 (BioGRID) [PMID 28515276]; EIF4G1 (BioGRID) [PMID 28515276]; EIF5A (BioGRID) [PMID 28515276]; ELAVL1 (BioGRID) [PMID 28515276]; ELOB (BioGRID) [PMID 28515276]; ELOC (BioGRID) [PMID 28515276]; ELP1 (BioGRID) [PMID 28515276]; EMD (BioGRID) [PMID 28515276]; ENO1 (BioGRID) [PMID 28515276]; EPPK1 (BioGRID) [PMID 28515276]; EPRS1 (BioGRID) [PMID 28515276]; EWSR1 (BioGRID) [PMID 28515276]; EZR (BioGRID) [PMID 28515276]; FAF2 (BioGRID) [PMID 28515276]; FARSA (BioGRID) [PMID 28515276]; FARSB (BioGRID) [PMID 28515276]; FASN (BioGRID) [PMID 28515276]; FBXO22 (BioGRID) [PMID 28515276]; FKBP1A (BioGRID) [PMID 28515276]; FKBP5 (IntAct) [PMID 25036637]; FKBPL (IntAct) [PMID 25036637]; FLNA (BioGRID) [PMID 28515276].
AAR2 interacts with FLNB (BioGRID) [PMID 28515276]; FLYWCH2 (BioGRID) [PMID 28515276]; FN3KRP (BioGRID) [PMID 28515276]; FSCN1 (BioGRID) [PMID 28515276]; FTL (BioGRID) [PMID 33961781]; FUS (BioGRID) [PMID 28515276]; FZR1 (BioGRID) [PMID 33306668]; G6PD (BioGRID) [PMID 28515276]; GANAB (BioGRID) [PMID 28515276]; GAPDH (BioGRID) [PMID 28515276]; GARS1 (BioGRID) [PMID 28515276]; GART (BioGRID) [PMID 28515276]; GCLM (BioGRID) [PMID 28515276]; GCN1 (BioGRID) [PMID 28515276]; GDA (BioGRID) [PMID 28515276]; GEMIN5 (BioGRID) [PMID 28515276]; GFPT1 (BioGRID) [PMID 28515276]; GGCT (BioGRID) [PMID 28515276]; GHDC (IntAct/BioGRID) [PMID 26186194, 28514442, 28561026, 33961781]; GJA5 (IntAct/BioGRID/HPRD) [PMID 16189514]; GLOD4 (BioGRID) [PMID 28515276]; GLRX3 (BioGRID) [PMID 28515276]; GMDS (BioGRID) [PMID 28515276]; GMPS (BioGRID) [PMID 28515276]; GNB1L (BioGRID) [PMID 28515276].
AAR2 interacts with GOLGA4 (BioGRID) [PMID 28515276]; GPI (BioGRID) [PMID 28515276]; GPR182 (BioGRID) [PMID 33961781]; GRB2 (BioGRID) [PMID 28515276]; GSPT2 (BioGRID) [PMID 28515276]; GSR (BioGRID) [PMID 28515276]; GSTM3 (BioGRID) [PMID 28515276]; GTF2I (BioGRID) [PMID 28515276]; H1-2 (BioGRID) [PMID 28515276]; H2AC14 (BioGRID) [PMID 28515276]; H2BC26 (BioGRID) [PMID 28515276]; H3-3A (BioGRID) [PMID 28515276]; H3-3B (BioGRID) [PMID 28515276]; H4C1 (BioGRID) [PMID 28515276]; H4C11 (BioGRID) [PMID 28515276]; H4C12 (BioGRID) [PMID 28515276]; H4C13 (BioGRID) [PMID 28515276]; H4C14 (BioGRID) [PMID 28515276]; H4C15 (BioGRID) [PMID 28515276]; H4C16 (BioGRID) [PMID 28515276]; H4C2 (BioGRID) [PMID 28515276]; H4C3 (BioGRID) [PMID 28515276]; H4C4 (BioGRID) [PMID 28515276]; H4C5 (BioGRID) [PMID 28515276]; H4C6 (BioGRID) [PMID 28515276].
AAR2 interacts with H4C8 (BioGRID) [PMID 28515276]; H4C9 (BioGRID) [PMID 28515276]; HACD3 (BioGRID) [PMID 28515276]; HADHA (BioGRID) [PMID 28515276, 35831314]; HAGH (BioGRID) [PMID 28515276]; HAX1 (BioGRID) [PMID 28515276]; HCCS (BioGRID) [PMID 28515276]; HDAC10 (BioGRID) [PMID 28515276]; HDAC6 (BioGRID) [PMID 28515276]; HDGF (BioGRID) [PMID 28515276]; HIF1AN (BioGRID) [PMID 26972000]; HIGD1A (BioGRID) [PMID 28515276]; HK2 (BioGRID) [PMID 28515276]; HNF4A (BIND) [PMID 14988562]; HNRNPA0 (BioGRID) [PMID 28515276]; HNRNPA1 (BioGRID) [PMID 28515276]; HNRNPA2B1 (BioGRID) [PMID 28515276]; HNRNPA3 (BioGRID) [PMID 28515276]; HNRNPC (BioGRID) [PMID 28515276]; HNRNPD (BioGRID) [PMID 28515276]; HNRNPF (BioGRID) [PMID 28515276]; HNRNPH1 (BioGRID) [PMID 28515276]; HNRNPH2 (BioGRID) [PMID 28515276]; HNRNPH3 (BioGRID) [PMID 28515276]; HNRNPK (BioGRID) [PMID 28515276].
AAR2 interacts with HNRNPM (BioGRID) [PMID 28515276]; HNRNPU (BioGRID) [PMID 28515276]; HOXA3 (BioGRID) [PMID 28515276]; HPRT1 (BioGRID) [PMID 28515276]; HSCB (IntAct/BioGRID) [PMID 28380382]; HSD17B10 (BioGRID) [PMID 28515276]; HSDL2 (BioGRID) [PMID 28515276]; HSF1 (BioGRID) [PMID 36339263]; HSP90AA1 (BioGRID) [PMID 28515276]; HSP90AB1 (BioGRID) [PMID 28515276]; HSP90AB2P (BioGRID) [PMID 28515276]; HSP90B1 (BioGRID) [PMID 28515276]; HSPA1A (BioGRID) [PMID 28515276]; HSPA1B (BioGRID) [PMID 28515276]; HSPA4 (BioGRID) [PMID 28515276]; HSPA4L (BioGRID) [PMID 28515276]; HSPA5 (BioGRID) [PMID 28515276]; HSPA6 (BioGRID) [PMID 28515276]; HSPA7 (BioGRID) [PMID 28515276]; HSPA8 (BioGRID) [PMID 28515276]; HSPA9 (BioGRID) [PMID 28515276]; HSPB1 (BioGRID) [PMID 28515276]; HSPD1 (BioGRID) [PMID 28515276]; HSPE1 (BioGRID) [PMID 28515276]; HSPH1 (BioGRID) [PMID 28515276].
AAR2 interacts with HYOU1 (BioGRID) [PMID 28515276]; IAH1 (BioGRID) [PMID 28515276]; IARS1 (BioGRID) [PMID 28515276]; IBA57 (BioGRID) [PMID 28515276]; ILF2 (BioGRID) [PMID 28515276]; ILF3 (BioGRID) [PMID 28515276]; IMMT (BioGRID) [PMID 28515276]; IMPA2 (BioGRID) [PMID 28561026]; INTU (IntAct/BioGRID) [PMID 27173435]; IPO11 (BioGRID) [PMID 28561026]; IPO5 (BioGRID) [PMID 28515276]; IPO7 (BioGRID) [PMID 28515276]; IQGAP1 (BioGRID) [PMID 28515276]; ISOC1 (BioGRID) [PMID 28515276]; ISOC2 (BioGRID) [PMID 28515276]; KDR (IntAct/BioGRID) [PMID 26496610]; KHSRP (BioGRID) [PMID 28515276]; KIAA1143 (IntAct/BioGRID) [PMID 28514442]; KIF14 (BioGRID) [PMID 31586073]; KLHL36 (IntAct/BioGRID) [PMID 26186194, 28514442, 33961781]; KPNA2 (BioGRID) [PMID 28515276]; KPNB1 (BioGRID) [PMID 28515276]; KRT1 (BioGRID) [PMID 28515276]; KRT10 (BioGRID) [PMID 28515276]; KRT14 (BioGRID) [PMID 28515276].
AAR2 interacts with KRT16 (BioGRID) [PMID 28515276]; KRT18 (BioGRID) [PMID 28515276]; KRT2 (BioGRID) [PMID 28515276]; KRT5 (BioGRID) [PMID 28515276]; KRT6A (BioGRID) [PMID 28515276]; KRT6B (BioGRID) [PMID 28515276]; KRT79 (BioGRID) [PMID 28515276]; KRT8 (BioGRID) [PMID 28515276]; KRT9 (BioGRID) [PMID 28515276]; LANCL1 (BioGRID) [PMID 28515276]; LANCL2 (BioGRID) [PMID 28515276]; LARS1 (BioGRID) [PMID 28515276]; LDHA (BioGRID) [PMID 28515276]; LDHB (BioGRID) [PMID 28515276]; LGALS1 (BioGRID) [PMID 28515276]; LMBR1L (BioGRID) [PMID 31073040]; LPCAT1 (BioGRID) [PMID 28515276]; LRPPRC (BioGRID) [PMID 28515276]; LRRC59 (BioGRID) [PMID 28515276]; LRRFIP1 (BioGRID) [PMID 28515276]; LUC7L2 (BioGRID) [PMID 28515276]; LUC7L3 (BioGRID) [PMID 28515276]; LYAR (BioGRID) [PMID 28515276]; LYPLA2 (BioGRID) [PMID 28515276]; LYSMD2 (BioGRID) [PMID 28515276].
AAR2 interacts with MAD2L1 (BioGRID) [PMID 28561026]; MAP4 (BioGRID) [PMID 28515276]; MAPK1 (BioGRID) [PMID 28515276]; MARCKS (BioGRID) [PMID 28515276]; MARS1 (BioGRID) [PMID 28515276]; MAT2A (BioGRID) [PMID 28515276]; MATR3 (BioGRID) [PMID 28515276]; MCM3 (BioGRID) [PMID 28515276]; MDH1 (BioGRID) [PMID 28515276]; MDH2 (BioGRID) [PMID 28515276]; MEMO1 (BioGRID) [PMID 28515276]; METTL2B (BioGRID) [PMID 28515276]; MGST3 (BioGRID) [PMID 28515276]; MICA (IntAct/BioGRID) [PMID 26186194, 28514442]; MIF (BioGRID) [PMID 28515276]; MLF2 (IntAct) [PMID 25036637]; MLKL (BioGRID) [PMID 28515276]; MSH2 (BioGRID) [PMID 28515276]; MSN (BioGRID) [PMID 28515276]; MTCH2 (BioGRID) [PMID 28515276]; MTHFD1 (BioGRID) [PMID 28515276]; MTHFD1L (BioGRID) [PMID 28515276]; MTPN (BioGRID) [PMID 28515276]; MYBBP1A (BioGRID) [PMID 28515276]; MYC (BioGRID) [PMID 29467282, 30415952].
AAR2 interacts with MYH7 (BioGRID) [PMID 33961781]; MYH9 (BioGRID) [PMID 28515276]; MYL6 (BioGRID) [PMID 28515276]; NAMPT (BioGRID) [PMID 28561026]; NAP1L1 (BioGRID) [PMID 28515276]; NAXE (BioGRID) [PMID 28515276]; NCDN (BioGRID) [PMID 26186194, 28515276, 33961781]; NCL (BioGRID) [PMID 28515276]; NCLN (BioGRID) [PMID 28515276]; NDUFA13 (BioGRID) [PMID 28515276]; NDUFA4 (BioGRID) [PMID 28515276]; NME1 (BioGRID) [PMID 28515276]; NME2 (BioGRID) [PMID 28515276]; NME3 (BioGRID) [PMID 28561026]; NPM1 (BioGRID) [PMID 28515276]; NRDC (BioGRID) [PMID 28515276]; NSUN2 (BioGRID) [PMID 28515276]; NUDC (BioGRID) [PMID 28515276]; NUDT21 (BioGRID) [PMID 28515276]; NUP155 (BioGRID) [PMID 28515276]; OGFR (BioGRID) [PMID 28515276]; OPA1 (BioGRID) [PMID 28515276]; OXA1L (BioGRID) [PMID 28515276]; P4HB (BioGRID) [PMID 28515276]; PA2G4 (BioGRID) [PMID 28515276].
AAR2 interacts with PABPC1 (BioGRID) [PMID 28515276]; PAICS (BioGRID) [PMID 28515276]; PALLD (BioGRID) [PMID 28515276]; PARK7 (BioGRID) [PMID 28515276]; PARP1 (BioGRID) [PMID 28515276]; PCBP1 (BioGRID) [PMID 28515276]; PCBP2 (BioGRID) [PMID 28515276]; PCMT1 (BioGRID) [PMID 28515276]; PCNA (BioGRID) [PMID 28515276]; PDCD2L (BioGRID) [PMID 28515276]; PDCD6 (BioGRID) [PMID 28515276]; PDCD6IP (BioGRID) [PMID 28515276]; PDIA3 (BioGRID) [PMID 28515276]; PDIA6 (BioGRID) [PMID 28515276]; PEBP1 (BioGRID) [PMID 28515276]; PEF1 (BioGRID) [PMID 28515276]; PFAS (BioGRID) [PMID 28515276]; PFN1 (BioGRID) [PMID 28515276]; PFN2 (BioGRID) [PMID 28515276]; PGAM2 (BioGRID) [PMID 28515276]; PGK1 (BioGRID) [PMID 28515276]; PGLS (BioGRID) [PMID 28515276]; PGP (BioGRID) [PMID 28515276]; PHB1 (BioGRID) [PMID 27025967, 28515276]; PHB2 (BioGRID) [PMID 28515276].
AAR2 interacts with PHGDH (BioGRID) [PMID 28515276]; PKM (BioGRID) [PMID 28515276]; PLEKHA4 (BioGRID) [PMID 31091453]; PLIN3 (BioGRID) [PMID 28515276]; PLPBP (BioGRID) [PMID 28515276]; PLRG1 (BioGRID) [PMID 28561026]; PLS3 (BioGRID) [PMID 28515276]; POLDIP2 (BioGRID) [PMID 28515276]; POLR2B (BioGRID) [PMID 28561026]; POLR2E (BioGRID) [PMID 35271311]; POTEF (BioGRID) [PMID 33961781]; PPA1 (BioGRID) [PMID 28515276]; PPIA (BioGRID) [PMID 28515276]; PPIB (BioGRID) [PMID 28515276]; PPP1CA (BioGRID) [PMID 28515276]; PPP1R15A (IntAct) [PMID 29109149]; PPP2CA (BioGRID) [PMID 28515276]; PPP2R1A (BioGRID) [PMID 28515276]; PPP2R2A (BioGRID) [PMID 28515276]; PRDX1 (BioGRID) [PMID 28515276]; PRDX2 (BioGRID) [PMID 28515276]; PRDX3 (BioGRID) [PMID 28515276]; PRDX4 (BioGRID) [PMID 28515276]; PRDX5 (BioGRID) [PMID 28515276]; PRDX6 (BioGRID) [PMID 28515276].
AAR2 interacts with PRKDC (BioGRID) [PMID 28515276]; PRKN (BioGRID) [PMID 35256949]; PRMT1 (BioGRID) [PMID 28515276]; PRPF19 (BioGRID) [PMID 28515276, 28561026]; PRPF6 (BioGRID) [PMID 28515276, 28561026, 33961781]; PRPF8 (IntAct/BioGRID) [PMID 22939629, 26186194, 26344197, 28514442, 28515276, 28561026 and 3 more]; PRPS1 (BioGRID) [PMID 28515276]; PRSS21 (BioGRID) [PMID 28515276]; PRSS56 (BioGRID) [PMID 28515276]; PRTN3 (BioGRID) [PMID 33961781]; PSMA3 (BioGRID) [PMID 28515276]; PSMA4 (BioGRID) [PMID 28515276]; PSMA5 (BioGRID) [PMID 28515276]; PSMA7 (BioGRID) [PMID 28515276]; PSMB2 (BioGRID) [PMID 28515276]; PSMC2 (BioGRID) [PMID 28515276]; PSMC3 (BioGRID) [PMID 28515276]; PSMC4 (BioGRID) [PMID 28515276]; PSMD10 (BioGRID) [PMID 28515276]; PSMD2 (BioGRID) [PMID 28515276]; PSME1 (BioGRID) [PMID 28515276]; PSME2 (BioGRID) [PMID 28515276]; PSME3 (BioGRID) [PMID 28515276]; PTBP1 (BioGRID) [PMID 28515276]; PTGES3 (BioGRID) [PMID 28515276, 33961781, 35271311].
AAR2 interacts with PTPMT1 (BioGRID) [PMID 28515276]; PTPN23 (BioGRID) [PMID 28515276]; PTPN9 (BioGRID) [PMID 27432908]; PUF60 (BioGRID) [PMID 28515276]; RAB11A (BioGRID) [PMID 28515276]; RAB1B (BioGRID) [PMID 28515276]; RABGGTB (BioGRID) [PMID 28515276]; RACK1 (BioGRID) [PMID 28515276]; RAN (BioGRID) [PMID 28515276]; RARA (BioGRID) [PMID 28515276]; RARS1 (BioGRID) [PMID 28515276]; RBBP7 (BioGRID) [PMID 28515276]; RBM39 (BioGRID) [PMID 28515276]; RCC2 (BioGRID) [PMID 28515276]; RCN1 (BioGRID) [PMID 28515276]; RECQL4 (BioGRID) [PMID 29229926]; RIOX1 (IntAct/BioGRID) [PMID 24981860]; RNF4 (BioGRID) [PMID 29180619]; RPL10 (BioGRID) [PMID 28515276]; RPL10A (BioGRID) [PMID 28515276]; RPL11 (BioGRID) [PMID 28515276]; RPL12 (BioGRID) [PMID 28515276]; RPL13 (BioGRID) [PMID 28515276]; RPL13A (BioGRID) [PMID 28515276]; RPL14 (BioGRID) [PMID 28515276].
AAR2 interacts with RPL15 (BioGRID) [PMID 28515276]; RPL17 (BioGRID) [PMID 28515276]; RPL18 (BioGRID) [PMID 28515276]; RPL18A (BioGRID) [PMID 28515276]; RPL19 (BioGRID) [PMID 28515276]; RPL21 (BioGRID) [PMID 28515276]; RPL23 (BioGRID) [PMID 28515276]; RPL23A (BioGRID) [PMID 28515276]; RPL24 (BioGRID) [PMID 28515276]; RPL26 (BioGRID) [PMID 28515276]; RPL27 (BioGRID) [PMID 28515276]; RPL27A (BioGRID) [PMID 28515276]; RPL3 (BioGRID) [PMID 28515276]; RPL30 (BioGRID) [PMID 28515276]; RPL31 (BioGRID) [PMID 28515276]; RPL32 (BioGRID) [PMID 28515276]; RPL35 (BioGRID) [PMID 28515276]; RPL35A (BioGRID) [PMID 28515276]; RPL36 (BioGRID) [PMID 28515276]; RPL37A (BioGRID) [PMID 28515276]; RPL38 (BioGRID) [PMID 28515276]; RPL4 (BioGRID) [PMID 28515276]; RPL5 (BioGRID) [PMID 28515276]; RPL6 (BioGRID) [PMID 28515276]; RPL7 (BioGRID) [PMID 28515276].
AAR2 interacts with RPL7A (BioGRID) [PMID 28515276]; RPL8 (BioGRID) [PMID 28515276]; RPL9 (BioGRID) [PMID 28515276]; RPL9P7 (BioGRID) [PMID 28515276]; RPL9P8 (BioGRID) [PMID 28515276]; RPLP0 (BioGRID) [PMID 28515276]; RPLP1 (BioGRID) [PMID 28515276]; RPLP2 (BioGRID) [PMID 28515276]; RPN1 (BioGRID) [PMID 28515276]; RPN2 (BioGRID) [PMID 35271311]; RPS10 (BioGRID) [PMID 28515276]; RPS11 (BioGRID) [PMID 28515276]; RPS12 (BioGRID) [PMID 28515276]; RPS13 (BioGRID) [PMID 28515276]; RPS14 (BioGRID) [PMID 28515276]; RPS15 (BioGRID) [PMID 28515276]; RPS15A (BioGRID) [PMID 28515276]; RPS16 (BioGRID) [PMID 28515276]; RPS17 (BioGRID) [PMID 28515276]; RPS18 (BioGRID) [PMID 28515276]; RPS19 (BioGRID) [PMID 28515276]; RPS2 (BioGRID) [PMID 28515276]; RPS20 (BioGRID) [PMID 28515276]; RPS21 (BioGRID) [PMID 28515276]; RPS23 (BioGRID) [PMID 28515276].
AAR2 interacts with RPS24 (BioGRID) [PMID 28515276]; RPS25 (BioGRID) [PMID 28515276]; RPS26P11 (BioGRID) [PMID 28515276]; RPS27 (BioGRID) [PMID 28515276]; RPS27A (BioGRID) [PMID 28515276]; RPS28 (BioGRID) [PMID 28515276]; RPS3 (BioGRID) [PMID 28515276]; RPS3A (BioGRID) [PMID 28515276]; RPS4X (BioGRID) [PMID 28515276]; RPS5 (BioGRID) [PMID 28515276]; RPS6 (BioGRID) [PMID 28515276]; RPS7 (BioGRID) [PMID 28515276]; RPS8 (BioGRID) [PMID 28515276]; RPS9 (BioGRID) [PMID 28515276]; RPSA (BioGRID) [PMID 28515276]; RRM1 (BioGRID) [PMID 28515276]; RTCB (BioGRID) [PMID 28515276]; RTF2 (BioGRID) [PMID 28515276]; RUVBL1 (BioGRID) [PMID 28515276, 28561026]; RUVBL2 (BioGRID) [PMID 28515276, 28561026]; S100A9 (BioGRID) [PMID 28515276]; S1PR4 (BioGRID) [PMID 33961781]; SDHA (BioGRID) [PMID 28515276]; SDHB (BioGRID) [PMID 28515276]; SEC22B (BioGRID) [PMID 28515276].
AAR2 interacts with SEC24C (BioGRID) [PMID 28515276]; SERBP1 (BioGRID) [PMID 28515276]; SERPINB1 (BioGRID) [PMID 28515276]; SERPINB6 (BioGRID) [PMID 28515276]; SERPINH1 (BioGRID) [PMID 28515276]; SET (BioGRID) [PMID 28515276]; SF3A1 (BioGRID) [PMID 28515276]; SF3B1 (BioGRID) [PMID 28515276]; SF3B2 (BioGRID) [PMID 28515276]; SF3B3 (BioGRID) [PMID 28515276]; SF3B6 (BioGRID) [PMID 28515276]; SFPQ (BioGRID) [PMID 28515276]; SHC1 (BioGRID) [PMID 28515276]; SIAH1 (BioGRID) [PMID 28515276]; SIRT5 (BioGRID) [PMID 28515276]; SKP1 (BioGRID) [PMID 28515276]; SLC16A1 (BioGRID) [PMID 28515276]; SLC16A11 (IntAct) [PMID 28666119]; SLC16A3 (BioGRID) [PMID 28515276]; SLC25A1 (BioGRID) [PMID 28515276]; SLC25A10 (BioGRID) [PMID 28515276]; SLC25A11 (BioGRID) [PMID 28515276]; SLC25A13 (BioGRID) [PMID 28515276]; SLC25A22 (BioGRID) [PMID 28515276]; SLC25A3 (BioGRID) [PMID 28515276].
AAR2 interacts with SLC25A4 (BioGRID) [PMID 28515276, 33961781]; SLC25A5 (BioGRID) [PMID 28515276]; SLC25A6 (BioGRID) [PMID 28515276]; SLC3A2 (BioGRID) [PMID 28515276]; SLC7A5 (BioGRID) [PMID 28515276]; SLC7A6OS (IntAct/BioGRID) [PMID 26186194, 28514442, 28561026]; SMAP1 (BioGRID) [PMID 28515276]; SMARCC2 (BioGRID) [PMID 33961781]; SND1 (BioGRID) [PMID 28515276]; SNRNP200 (IntAct/BioGRID) [PMID 22939629, 26186194, 26344197, 28514442, 28515276, 28561026 and 1 more]; SNRNP40 (IntAct/BioGRID) [PMID 28514442, 28515276, 28561026, 33961781]; SNRNP70 (BioGRID) [PMID 28515276]; SNRPA (BioGRID) [PMID 28515276]; SNRPA1 (BioGRID) [PMID 28515276]; SNRPB (BioGRID) [PMID 33961781, 35271311]; SNRPD1 (BioGRID) [PMID 28515276, 28561026]; SNRPD2 (BioGRID) [PMID 28515276, 35271311]; SNRPD3 (BioGRID) [PMID 28515276]; SNRPE (BioGRID) [PMID 28515276, 33961781]; SNRPF (BioGRID) [PMID 33961781, 35271311]; SNRPG (BioGRID) [PMID 33961781]; SNRPN (BioGRID) [PMID 28515276, 33961781]; SPR (BioGRID) [PMID 28515276]; SRRM2 (BioGRID) [PMID 28515276]; SRSF2 (BioGRID) [PMID 28515276].
AAR2 interacts with SRSF5 (BioGRID) [PMID 28515276, 35831314]; SRSF7 (BioGRID) [PMID 28515276]; SSBP1 (BioGRID) [PMID 28515276]; SSR1 (BioGRID) [PMID 28515276]; SSR4 (BioGRID) [PMID 28515276]; STARD7 (BioGRID) [PMID 28515276]; STAT3 (BioGRID) [PMID 28515276]; STIP1 (BioGRID) [PMID 28515276]; STRAP (BioGRID) [PMID 28515276]; SYNCRIP (BioGRID) [PMID 28515276]; TAGLN2 (BioGRID) [PMID 28515276]; TARS1 (BioGRID) [PMID 28515276]; TCAF1 (BioGRID) [PMID 28561026]; TCP1 (BioGRID) [PMID 28515276]; TFG (BioGRID) [PMID 28515276]; TFRC (BioGRID) [PMID 28515276]; TIMM23 (BioGRID) [PMID 28515276]; TIMM50 (BioGRID) [PMID 28515276]; TK1 (BioGRID) [PMID 28515276]; TKT (BioGRID) [PMID 28515276]; TMEM33 (BioGRID) [PMID 28515276]; TNRC6B (BioGRID) [PMID 28515276]; TOMM22 (BioGRID) [PMID 28515276]; TPI1 (BioGRID) [PMID 28515276]; TPM3 (BioGRID) [PMID 28515276, 33961781].
AAR2 interacts with TRIM14 (BioGRID) [PMID 29053956]; TRIM28 (BioGRID) [PMID 28515276]; TRIM67 (BioGRID) [PMID 36215168]; TRIP13 (BioGRID) [PMID 28515276]; TRIP6 (BioGRID) [PMID 28515276]; TRIR (BioGRID) [PMID 28515276]; TRMT112 (BioGRID) [PMID 28515276]; TSSC4 (IntAct/BioGRID) [PMID 26186194, 28514442, 28515276, 28561026, 33961781]; TTC27 (BioGRID) [PMID 26472760, 28515276, 33961781]; TTC5 (BioGRID) [PMID 26186194]; TUBA1B (BioGRID) [PMID 28515276]; TUBA1C (BioGRID) [PMID 28515276]; TUBA4A (BioGRID) [PMID 28515276]; TUBB (BioGRID) [PMID 28515276]; TUBB1 (BioGRID) [PMID 28561026]; TUBB2A (BioGRID) [PMID 28515276, 33961781]; TUBB4B (BioGRID) [PMID 28515276]; TUBB6 (BioGRID) [PMID 28515276]; TUBB8 (BioGRID) [PMID 28515276]; TUFM (BioGRID) [PMID 28515276]; TXN (BioGRID) [PMID 28515276]; TXNDC12 (BioGRID) [PMID 28515276]; TXNDC5 (BioGRID) [PMID 28515276]; TXNL1 (BioGRID) [PMID 28515276]; U2AF1 (BioGRID) [PMID 28515276].
AAR2 interacts with U2AF2 (BioGRID) [PMID 28515276]; UBA1 (BioGRID) [PMID 28515276]; UBC (BioGRID) [PMID 16196087]; UBE2L3 (BioGRID) [PMID 28515276]; UBE2N (BioGRID) [PMID 28515276]; UBR4 (BioGRID) [PMID 26344197]; UCK2 (BioGRID) [PMID 28515276]; UQCRC2 (BioGRID) [PMID 28515276]; USP24 (BioGRID) [PMID 28515276]; USP5 (BioGRID) [PMID 28515276]; VARS1 (BioGRID) [PMID 28515276]; VCP (BioGRID) [PMID 28515276]; VDAC1 (BioGRID) [PMID 28515276]; VDAC2 (BioGRID) [PMID 28515276]; VDAC3 (BioGRID) [PMID 28515276]; VIM (BioGRID) [PMID 28515276]; VIRMA (BioGRID) [PMID 29507755]; XAB2 (BioGRID) [PMID 33961781]; XPO1 (BioGRID) [PMID 28515276]; XPOT (BioGRID) [PMID 28561026]; YBX1 (BioGRID) [PMID 28515276]; YRDC (BioGRID) [PMID 28515276]; YWHAB (BioGRID) [PMID 28515276]; YWHAE (BioGRID) [PMID 28515276]; YWHAG (BioGRID) [PMID 28515276].
AAR2 interacts with YWHAQ (BioGRID) [PMID 28515276]; YWHAZ (BioGRID) [PMID 28515276]; ZC3HAV1L (BioGRID) [PMID 28515276]; ZNHIT2 (IntAct/BioGRID) [PMID 26186194, 28514442, 28515276, 28561026, 33961781]; ZRANB1 (BioGRID) [PMID 35944360].